Phenotype: resistance to chemicals: normal (methylmercury chloride | N-benzyloxycarbonyl-L-leucyl-L-leucyl-L-leucinal)
Species: Saccharomyces cerevisiae S288C
Database: Saccharomyces Genome Database phenotype annotations
Parent terms: is a resistance to chemicals: normal

Genes whose perturbation gives this phenotype (2):
- HRT3 (SCF ubiquitin ligase complex subunit HRT3): overexpression, classical genetics, SD -ura liquid medium PMID:17141224
- UCC1 (Ucc1p): overexpression, classical genetics, SD -ura liquid medium PMID:17141224
